PANK2
Homo sapiens, miEAA, NPInter mature

microRNAs (16):
hsa-miR-125b-2-3p, hsa-miR-138-1-3p, hsa-miR-143-3p, hsa-miR-155-3p, hsa-miR-208a-3p, hsa-miR-208b-3p, hsa-miR-23b-3p, hsa-miR-3137, hsa-miR-3140-3p, hsa-miR-4324, hsa-miR-449b-3p, hsa-miR-450a-1-3p, hsa-miR-499a-3p, hsa-miR-548u, hsa-miR-615-3p, hsa-miR-877-3p
